Organism: Danio rerio
Source: Alliance of Genome Resources disease annotations
Evidence codes: IEA electronic annotation

Associated genes (1):
- ercc3 (ERCC excision repair 3, TFIIH core complex helicase subunit): implicated via orthology, IEA based on ERCC3 (Hsa), Ercc3 (Mmu)

Disease: xeroderma pigmentosum group B
A xeroderma pigmentosum characterized by that has material basis in mutation in the ERCC3 gene on chromosome 2q14.
Identifier: DOID:0110850
Synonyms: xeroderma pigmentosum, complementation group B; XPB; XPBC
Parent terms: is a xeroderma pigmentosum
